Set: 18590516-TableS4
Species: Homo sapiens
Database: Harmonizome dataset GeneSigDB Published Gene Signatures
Study: PMID:18590516
Link: http://genesigdb.org/genesigdb/signaturedetail.jsp?signatureId=18590516-TableS4
Set type: PubMedID
Association: gene-PubMedID associations by PubMedID of publication reporting gene signature
Measurement: association by data aggregation

Genes (53):
ABCB6, AHSG, CAD, CAMTA1, CCDC80, CD59, CDCA7, CENPE, COCH, COMMD8, DDIT3, EIF3L, EIF4ENIF1, ELOVL6, EPB41L1, GAL, GNB1, GNG5, H1-2, H2AC19, H2AC20, H2AC25, H2AC8, HNRNPDL, ISG15,
LMAN2L, LRRCC1, MAL2, MARCHF10, MRPL13, MRPL18, MTSS1, NOP10, OAF, OAT, OPTN, P3H2, PARK7, PCSK5, PGAM1, PITPNM1, PUSL1, REPS1, RPL15, SERPINC1, SOX9, SPP1, STAU2, TMEM63A, TMEM70,
TUBB2A, UAP1, WWP1
